Organism: Homo sapiens
Source: miEAA, NPInter mature

microRNAs (2):
- hsa-miR-532-3p
- hsa-miR-551a

microRNA set: RP11-620J15.1
